microRNA set: alphav-beta3 integrin-PKCalpha complex
Species: Homo sapiens
Database: miEAA, miRPathDB GO Cellular component mature

microRNAs (2):
hsa-miR-17-3p, hsa-miR-142-3p
